GO term: AIP1-IRE1 complex
Species: Sus scrofa
Database: Gene Ontology annotations
Description: A protein complex consisting of IRE1 (inositol-requiring enzyme-1) bound to AIP1 (ASK1-interacting protein 1/DAB2-interacting protein).
Identifier: GO:1990597
Synonyms: IRE1-DAB2IP complex
Parent terms: is a protein-containing complex
Aspect: cellular component
Evidence codes: IEA electronic annotation

Genes annotated directly (2):
- DAB2IP (DAB2 interacting protein): part of, IEA
- ERN1 (endoplasmic reticulum to nucleus signaling 1): part of, IEA
